Factor: MTA3 (metastasis associated 1 family member 3)
Species: Homo sapiens
Database: ChIP-Atlas target genes
Method: ChIP-seq peaks within 1 kb of the transcription start site, averaged over public experiments; at most 1,000 genes are listed

Genes ranked by mean peak score (1000):
DNAJB4, WDR74, POLDIP3, TTI2, SIRT4, MTRNR2L2, MTRNR2L8, ZC3H10, C12orf57, H4C3, H4C15, H4C14, RGPD2, RGPD1, LY9, COX16, TMEM259, MAP1LC3B2, WASHC2C, SCAMP3, NAT10, NUF2, CD68, SAV1, ATAT1,
H4C8, INTS12, GSTCD, H2BC8, H2AC8, NDUFS3, KBTBD4, UPF2, KRABD2, H1-2, H4C12, SSBP1, MTRNR2L9, NPAS4, CLDND1, FDX2, H1-3, YJU2, DVL2, SYCE2, WDR36, ALG10B, H2BC12, H2AC12, RFFL,
KLHL20, NME1-NME2, NME1, WASHC2A, PTK2, SUMF2, PPCDC, NRAS, H4C11, IRF9, TDRD7, POLG2, SCRIB, H2AC16, H1-5, MRPS31, PLEKHG1, MRPL44, RPS7, SMG8, C18orf32, GPR141, PLEKHA1, BANK1, PARP2,
GBA1, TACO1, SEC22B, AMDHD2, SUPT7L, SLC4A1AP, CD36, MRPS18C, MITD1, HELQ, AFF3, TEFM, TIMM13, AKAP8, H4C4, TMEM116, RGL2, ERP29, PRRG2, NOSIP, RBBP5, SUGCT, SNAPC5, MPLKIP, CDK5RAP1,
TMEM242, H4C2, H2BC4, H2AC6, ABCB4, SBNO1, RNASE6, PMF1-BGLAP, PMF1, NR3C1, TXN2, CFAP418, H2BC5, H1-4, GSTA4, IMPDH2, MTFR2, CCNDBP1, TIPARP, MED23, TOR1AIP1, VEZF1, SF3A3, GABARAP, TRIP4,
ZNF391, LOC645177, LINC02909, MTF2, C3orf86P, UTRN, MTIF2, CNPY3, GTF3C3, COMMD2, LILRB1, MEF2C, DMAP1, MRPL53, H3C3, VWA7, PEX39, DNAJC2, SELENOH, KDM5A, CCDC77, TSFM, FRA10AC1, MNAT1, CCL3,
SLC35B1, H2BC11, H2AC11, EVI5, UTP3, ZNFX1, RASGRF1, BIRC3, TSPOAP1, NCF2, H4C6, WDR24, IPO4, HLA-DRB5, RPL34, RB1, HLA-DMB, USF1, VPS33A, TBC1D19, LSP1, ESR1, LMNA, NUP54, NIBAN3,
PAFAH2, NANOS1, GRAMD2A, GPN2, COPS4, INTS5, CCNC, RPL5, NDUFAF1, H4C9, ALG10, SMG7, POLR3E, ATAD2B, POLB, ZBTB4, RAB14, POLR2A, GSN, TMEM248, CD28, BMS1, ZSCAN22, DCP1A, AP3S2,
ATP2C1, USP30, EIF3F, SHQ1, HELZ2, TMEM229B, CDK11A, INO80C, RAB4B, HNRNPA1L2, ASXL1, AGBL2, MOV10, RPS6, FCF1, AREL1, TMBIM6, NSA2, MSH4, GFM2, SYNCRIP, SFT2D3, SAR1B, C3orf62, ZNF548,
RSRP1, ANAPC5, EXOSC6, CD38, STAP1, NOP2, DSTYK, RAD23A, H3C7, H2BC9, OS9, SELPLG, PLEKHM3, CCAR2, SLC4A4, MDM2, RINT1, FBXW9, MTBP, MRPL13, H4C13, H3C11, FAM227B, DTWD1, ZNG1E,
ZC3HC1, SPATA4, RPL24, CHEK1, TTC1, PTPN22, NDUFC2-KCTD14, NDUFC2, EDC4, DENND4A, NEDD9, HSP90AB1, PEX3, INTS2, ADAT2, H3C8, CCR1, ITGB1, HSPA6, TNRC6B, HAGH, FAHD1, ATF6, SNRPB2, TMEM230,
H2BC18, CCDC59, TM2D1, RPS27, TMEM167B, RTTN, USPL1, HMGB1, DDX18, AQR, SLC2A5, PSMC3IP, NUP107, LAMP3, SRSF5, MCUB, CLEC7A, ZFP69B, MRPL48, H4C16, GTPBP10, EIF1AD, BANF1, USP54, PRMT5,
H3C2, H2AC4, LTA4H, TAF2, DNAJB14, TACC1, SMG6, RIT1, STX16, PLD3, NEK4, TSSC4, PEA15, TENT4B, H4C1, H3C1, FAM131A, ERLIN2, SNTB2, PDCD1LG2, TMEM101, PRDX1, PPIL3, NIF3L1, NCF1,
GPR18, OXR1, ZNF350, PRKRIP1, SPTLC3, DPP9, ARL6IP1, GALK2, COQ3, COPS2, CHD8, YJU2B, KANSL3, GINS3, HLA-DRB1, INTS4, ARL5A, ARHGAP30, TRMO, GTF2B, CHMP2A, ZNF518A, NFKBIZ, MED20, H2BC12L,
EIF4ENIF1, BYSL, ANKRD17, MS4A1, MDP1, ADAR, TMEM183A, TMEM140, RBM28, MRPL27, EME1, CYBC1, TMF1, MTRNR2L1, CAAP1, B3GALT4, ASH1L, YARS1, CETN3, TAF11, SREK1IP1, SLC24A1, SCAMP4, INTS14, POFUT4,
CWC27, ANKS1A, ADAT3, TLR1, RNF187, LSM5, SRSF7, SUMF1, RGS1, LEO1, ZSCAN30, PAPOLG, NFKB1, HEXA, H3C12, BAG6, TMBIM4, THAP9, SEC31A, MRPL16, ZBTB45, VTA1, TMEM41A, TIAL1, NMBR,
DEGS1, PSMB8, GPATCH3, GABPB2, THOC1, GCNT1, PIGL, MRPL1, CUL5, NDUFB3, NCOA7, MAT2A, IMPA1, HEATR5B, GTF2H2C, GTF2H2, GPATCH11, FLOT1, HYCC2, CASP8, CARD8, ARSB, ZBTB37, STX18, KSR1,
ITGAL, ILF2, EIF4E, DHX33, CLASP1, CCR5, SACM1L, ITGB3BP, EFCAB7, ZSCAN9, S1PR1, KRR1, INTS6, TSLIG3B, SMIM14, SNRPB, SLC25A51, CLASRP, ZNF165, POLR3B, CSTPP1, ANAPC15, TAF12, SHISA5, SDE2,
IL4I1, HAX1, FAM107B, TXLNB, GPN1, CCDC121, AMZ1, ZNF398, YWHAE, RPL41, RARG, NR1H2, MEMO1, ZKSCAN4, TRUB2, RRM2B, CTSZ, COQ4, CLDN12, CD86, ACYP2, POGLUT3, NOL12, KDM4A, STRADA,
NOLC1, MYNN, IFIH1, ICAM4, GCA, NOL8, NFE2L2, HMGCR, GPR68, CENPP, UFC1, RIN1, KDM1A, COMMD9, AMIGO3, LRIF1, GMEB1, IFT38, PUS10, PEX13, OPA1, NDUFS7, JMJD1C, UCHL5, TLCD1,
SESN1, RO60, PNP, PCK2, NRL, MRPS14, CHCHD2, CFLAR, CAMK2D, ZMAT2, ZFYVE26, UQCC1, NSMCE3, HCLS1, FAM241A, DPY30, ZNF408, SENP1, PFKM, H2BC21, H2BC14, H2AC21, H2AC20, H2AC14, ERCC5,
DDX39B, CALM2, ARHGAP1, PTPA, HERC6, CRAT, IFT56, PCNP, PBLD, COXFA4, MRPL39, MRPL24, MCCC1, HNRNPH3, DDX41, TATDN3, SLC33A1, NSL1, RPL37, MRPL3, EIF4G2, EED, CLNS1A, ALKBH3, ZNF92,
IFT70A, STAT3, SLC39A13, SCFD1, OCIAD1, ELF1, DNAJC24, DCDC1, BRF2, BCAR3, ZMPSTE24, TANK, NXF1, MRPL21, IGHMBP2, C17orf75, AJM1, TRDMT1, SECISBP2, MPHOSPH10, MCEE, FANCF, TNFRSF14, RAD51AP1, FERRY3,
ZBTB3, SPATA13, NUTM1, NOP10, BTG1, BNIP1, U2SURP, TAF13, H2AC19, H2AC18, GDAP1, EBAG9, CUEDC1, CTRB1, CDC73, CD200R1, ANO6, ALOX5AP, ALDH16A1, AAR2, ZNF254, ZBTB44, TBC1D1, POLR1H, LUC7L2,
KNL1, FMC1-LUC7L2, FMC1, CUL7, CTNNAL1, WWP2, WHR1, PIP4K2B, PIGX, LRRC34, DXO, CEP19, AP2B1, AARS2, ZFAND3, TTC21A, RPS24, GORASP1, DYNLRB2, DNAJC25-GNG10, DNAJC25, VPS13B, TTC5, TMA16, SNRPE,
POU2F3, MRPL42, UBALD2, RPL6, KIF3B, RPTOR, PPIP5K2, KIF13A, GIN1, EMC4, DCT, B4GAT1, IDH3B, ZEB1, VIRMA, TACSTD2, REC8, H4C5, EHBP1L1, DNAJB12, ZSCAN25, SMN2, SMN1, RIPOR2, MTMR9,
GORAB, CRB1, C2orf42, AKR1B15, ZBTB40, SLC35A5, SCAMP1, CREM, ATG3, TRIM13, SLC25A16, PRRT2, KDM4C, ITGA4, DOCK10, CRACR2A, BCL2L13, POLR2C, PNO1, KDM3A, AMD1, ZCWPW1, WRAP53, TP53, TESPA1,
RPS3A, RPS26, PRPF40B, POC1B-GALNT4, MTRF1, MEPCE, FASTKD2, ZPBP2, ZNF736, RBM14-RBM4, RBM14, PRMT3, CALM1, ARIH2, WDR48, TAF8, SCN11A, RUFY3, MYG1, MRPS28, CNTN1, CDK14, ASCC3, ANO10, AIM2,
ABHD5, ZNF827, TNFRSF17, TMEM18, RPL7A, NPIPB2, NDUFAF5, MRPL28, MED22, FAM53C, ESF1, CSTF2T, CDC25C, ZNG1F, ZNG1C, ZNF579, TRPM7, SETD9, DAPP1, CSNK1G1, COPS3, ANKRD13D, TMEM128, TIMM21, RPF1,
PPAT, PHTF1, PDE12, PAICS, NUP214, NOP16, MGAT5, HIGD2A, GNG2, FBXO15, EXD2, DNTTIP2, CD300A, C19orf53, TXNDC17, TNPO3, THG1L, RPRD1A, NFYC, MTOR, KIAA0753, GRPEL2, FAM234A, DBF4B, CDH24,
ZSCAN31, UNK, TUBGCP6, SSH2, SEC24A, PPIH, KIF18B, EFCAB5, BATF, ARHGAP45, ZC3H15, WDFY4, SAMD4B, LAT2, CRBN, C10orf88, ATG4C, ARMC1, ACBD5, TBC1D4, SUGT1, SUCO, SEC62, RTN3, PTGR2,
POLI, GTPBP8, FBXO34, EPN1, CD101, THUMPD3, SPAG8, SIDT1, RPL7, RPL15, RNF34, RDH10, RARS2, ORC3, NUFIP2, NKIRAS1, MED16, HLA-DPA1, COMMD10, AMBRA1, ADPRHL1, TPR, TNFSF13B, ST3GAL3, RPL35A,
RAB1B, ODR4, MRPL35, MED11, KDM2A, DRC9, HNRNPH1, COA6, CLPTM1, CAP1, TTLL12, TTC4, SAXO1, RRAGA, RPL32, RABGAP1, COX7A2, MTRFR, ZNF302, ZBTB6, THAP1, MAPK1, DHPS, CNOT1, BUD13,
WDR11, TM7SF3, SZRD1, SLAIN2, RDH11, PUS7L, PSMC6, PRDM1, PLSCR1, NACA, MFAP3, MED18, IRAK4, FAM114A2, CCDC146, ACTR6, ZRANB2, VTI1B, SGO2, RRP15, PPP1R37, MBNL1, CCT2, C19orf48P, BCL2A1,
ADH5, UBP1, UBE4A, SIKE1, RAB3GAP1, NSUN6, DDR2, DBT, CCDC15, BRCA1, ARL5B, ANKRD40, SH3YL1, SEPTIN9, RBM7, HNRNPUL1, DHX8, CUTC, CTNNB1, COX15, CCDC107, C11orf71, ACP1, ZNF106, TTC21B,
TRMT10C, TOB1, OPA3, NDUFS4, N4BP2, MAK, HECTD1, ATP8B3, SLC35F5, NARF, MAN2C1, GPHRA, ELP3, ARHGAP15, ABCA7, ZNF263, TRMT11, SKP1, RPL38, POLG, NOP58, MFAP1, DGLUCY, DARS2, CENPL,
WDR5B, UTP25, TIMM9, RLF, RASA1, PUM3, PNPT1, PIK3R1, KIAA0586, ITFG2, HIKESHI, GBP4, DIMT1, CDK19, CDK13, CCDC174, BORCS7, TOP3B, TIA1, RNLS, NGDN, MTRNR2L6, MSL2, KANK1, GTF2A2,
GOSR2, GMNN, CWF19L1, ZFYVE16, UFSP2, RGS14, LAPTM4A, GAPVD1, CD1A, CA13, ZWILCH, ZBTB20, TMEM267, TM9SF4, RPL4, POMZP3, P4HA1, ORC2, LCK, GTF2IRD2B, EIF2D, CDKL3, AP1G1, UBAP1, RPL3,
ORC5, MGAT1, TMT1A, LMAN2, ITPRID2, ZNF770, TPRKB, SMC3, RBM34, PRRC1, PDSS2, HSH2D, CXXC4, CEP192, ZNF343, ZFAND2B, YARS2, THADA, SFPQ, S100A13, PUS3, OTUD6B, NEU3, KLHL11, DDX25,
CHTOP, TYW3, TSN, MOSPD3, LAMTOR3, IL2RB, CRYZ, CCDC138, ZNF35, WDSUB1, UBXN1, SYTL3, SPATA6L, RAB11A, NRDE2, H3C15, H3C14, FAM133B, EIF2S1, CD74, ATP6V1D, ASXL2, ZSCAN26, TUSC2, STPG2
